# tooth agenesis

Organism: Drosophila melanogaster
Source: Alliance of Genome Resources disease annotations
Evidence codes: IEA electronic annotation

A tooth disease characterized by failure to develop one or more missing teeth.

Associated genes (7):
- arr (arrow): implicated via orthology, IEA based on LRP6 (Hsa)
- clos (closca): implicated via orthology, IEA based on TSPEAR (Hsa)
- dpp (decapentaplegic): implicated via orthology, IEA based on BMP4 (Hsa); IEA based on BMP2 (Hsa), BMP4 (Hsa)
- Dr (Drop): implicated via orthology, IEA based on MSX1 (Hsa), Msx1 (Mmu)
- egr (eiger): implicated via orthology, IEA based on EDA (Hsa)
- Poxm (Pox meso): implicated via orthology, IEA based on PAX9 (Hsa), Pax9 (Mmu)
- Wnt10 (Wnt oncogene analog 10): implicated via orthology, IEA based on WNT10A (Hsa), WNT10B (Hsa)

Further genes annotated to more specific terms (10):
- cact (cactus)
- key (kenny)
- pan (pangolin)
- Polr3A (RNA polymerase III subunit A)
- p53 (p53)
- ci (cubitus interruptus)
- Polr3G (RNA polymerase III subunit G)
- Ptx1 (Ptx1)
- Traf6 (TNF-receptor-associated factor 6)
- hh (hedgehog)

Identifier: DOID:0050591
Synonyms: familial tooth agenesis; hypodontia; oligodontia; reduced number of teeth; selective tooth agenesis
Parent terms: is a Tooth Abnormalities
Child terms with annotated genes: ADULT syndrome (1); anodontia (12)
